# hereditary spastic paraplegia 79A

Organism: Rattus norvegicus
Source: Rat Genome Database disease ontology annotations
Evidence codes: ISO sequence orthology

A hereditary spastic paraplegia characterized by slowly progressive cerebellar or sensory ataxia and spasticity of the lower limbs that has material basis in heterozygous mutation in the UCHL1 gene on chromosome 4p13.

Genes annotated directly (1):
- Uchl1 (ubiquitin C-terminal hydrolase L1): ISO from OMIM; ISO from ClinVar PMID:25741868

Identifier: DOID:0070455
Synonyms: autosomal dominant spastic paraplegia 79A; autosomal dominant spastic paraplegia 79A, with ataxia; SPG79A
Parent terms: is a autosomal dominant disease; is a hereditary spastic paraplegia
